Organism: Macaca mulatta
Source: Gene Ontology annotations
Aspect: biological process
Evidence codes: IEA electronic annotation

Genes annotated directly (2):
- NPR2 (natriuretic peptide receptor 2): involved in, IEA
- PDE9A (phosphodiesterase 9A): involved in, IEA

Further genes annotated to more specific terms (11):
- GUCY1A1 (guanylate cyclase 1 soluble subunit alpha 1)
- GUCY1A2 (guanylate cyclase 1 soluble subunit alpha 2)
- GUCY1B1 (guanylate cyclase 1 soluble subunit beta 1)
- GUCY2C (guanylate cyclase 2C)
- GUCY2D (guanylate cyclase 2D, retinal)
- GUCY2F (guanylate cyclase 2F, retinal)
- NPPA (natriuretic peptide A)
- NPPB (natriuretic peptide B)
- NPPC (natriuretic peptide C)
- NPR1 (natriuretic peptide receptor 1)
- PDE2A3

GO term: cGMP metabolic process
The chemical reactions and pathways involving cyclic GMP, guanosine 3',5'-phosphate.
Identifier: GO:0046068
Synonyms: cGMP metabolism
Parent terms: is a purine ribonucleotide metabolic process; is a cyclic purine nucleotide metabolic process
Child terms with annotated genes: cGMP biosynthetic process (11); cGMP catabolic process (2)
